GAD Gene-Disease Associations
Organism: Homo sapiens
Source: Harmonizome
Gene-disease associations curated from genetic association studies

ERCC2, XRCC1, XRCC3 (nasopharyngeal neoplasms; xeroderma pigmentosum; disease cluster belonging to disease group cancer (Genetic Association Database))
ASPN (osteoarthritis; osteochondritis; disease cluster belonging to disease group unknown (Genetic Association Database))
DIO1, DIO2, DIO3 (free thyroxine and triiodothyronine; disease cluster belonging to disease group metabolic (Genetic Association Database))
APOE, COMT, DISC1, DRD2, PDYN, WWC1 (memory disorders)
CFH (cardiovascular diseases; inflammation; macular degeneration; disease cluster belonging to disease group cardiovascular (Genetic Association Database))
BDNF (methamphetamine abuse; substance abuse; disease cluster belonging to disease group chemdependency (Genetic Association Database))
IL10, IL1B, IL1RN, IL6, TNF (inflammation; inflammatory bowel disease, nos; inflammatory bowel diseases; disease cluster belonging to disease group immune (Genetic Association Database))
HLA-DOA (pediatric liver transplant rejection; disease cluster belonging to disease group immune (Genetic Association Database))
SQSTM1 (paget's disease of bone; A bone formation disease that has_material_basis_in hyperactive osteoclast which results_in abnormal osteoblast bone formation located_in skull, located_in pelvis, located_in vertebral column, located_in set of limbs. (Human Disease Ontology, DOID_5408))
NOS3 (vasospastic angina associated; disease cluster belonging to disease group other (Genetic Association Database))
BDNF, CDKL5, FOXG1, MECP2 (epilepsy; rett syndrome; disease cluster belonging to disease group neurological (Genetic Association Database))
MTHFR (cardiovascular diseases; hyperhomocysteinemia; disease cluster belonging to disease group cardiovascular (Genetic Association Database))
FLG (dermatitis, atopic; kaposi varicelliform eruption; disease cluster belonging to disease group immune (Genetic Association Database))
CYP2C9 (cardiovascular diseases; hemorrhage; disease cluster belonging to disease group cardiovascular (Genetic Association Database))
CYP2C9, EPHX1, GGCX, GSTA1, VKORC1 (warfarin sensitivity)
ACE (heat stress disorders)
NOTCH3 (cadasil)
OPRM1 (repiratory depression; disease cluster belonging to disease group other (Genetic Association Database))
FLG (dermatitis, allergic contact; hypersensitivity; hypersensitivity, immediate; ichthyosis vulgaris; disease cluster belonging to disease group immune (Genetic Association Database))
COL11A2, COL6A1, ENPP1 (ossification of the posterior longitudinal ligament of the spine; A disorder characterized by benign depositions of calcium in the posterior longitudinal ligament. Signs and symptoms result from the compression of nerve roots and include motor and sensory disturbances in the lower and upper extremities, and pain in the neck and arms. (Experimental Factor Ontology, EFO_0005895))
GRM4 (epilepsy, absence; epilepsy, generalized; epilepsy, reflex; myoclonic epilepsy, juvenile; disease cluster belonging to disease group neurological (Genetic Association Database))
MAPT (dementia, frontotemporal)
CHKB, CPT1B, HLA-DQB1, HLA-DRB1 (disorders of excessive somnolence;)
AGT (complication, cardiovascular pregnancy; hypertension; pregnancy complications, cardiovascular; disease cluster belonging to disease group cardiovascular (Genetic Association Database))
VEGFA (cardiovascular abnormalities; tetralogy of fallot; disease cluster belonging to disease group cardiovascular (Genetic Association Database))
IL4 (asthma. fev1; disease cluster belonging to disease group immune (Genetic Association Database))
FUT3 (le(b) antigen; disease cluster belonging to disease group other (Genetic Association Database))
ATP6V1B2, GRM7, LY86, LZTS1, SLC18A1, SP4 (major depressive disorder (broad); disease cluster belonging to disease group psych (Genetic Association Database))
APOE (apoplexy; dementia; myocardial infarction; stroke; disease cluster belonging to disease group cardiovascular (Genetic Association Database))
NR3C1 (psychosocial stress.; disease cluster belonging to disease group psych (Genetic Association Database))
